Organism: Homo sapiens
Source: Harmonizome dataset GO Biological Process Annotations 2023
Set type: biological process
Association: gene-biological process associations from curated gene annotations
Measurement: association by literature curation

Genes (12):
AGTPBP1, ATP7A, CBLN1, CEND1, FAIM2, GRID2, KNDC1, LHX1, NOG, OPHN1, PHOX2B, PROX1

Set: cell differentiation in hindbrain
The process in which relatively unspecialized cells acquire specialized structural and/or functional features that characterize the mature cells of the hindbrain. Differentiation includes the processes involved in commitment of a cell to a specific fate. (Gene Ontology, GO_0021533)
Link: http://amigo.geneontology.org/amigo/term/GO_0021533
